Set: transcription initiation from rna polymerase ii promoter
Species: Homo sapiens
Database: Harmonizome dataset GO Biological Process Annotations 2015
Description: Any process involved in the assembly of the RNA polymerase II preinitiation complex (PIC) at an RNA polymerase II promoter region of a DNA template, resulting in the subsequent synthesis of RNA from that promoter. The initiation phase includes PIC assembly and the formation of the first few bonds in the RNA chain, including abortive initiation, which occurs when the first few nucleotides are repeatedly synthesized and then released. Promoter clearance, or release, is the transition between the initiation and elongation phases of transcription. (Gene Ontology, GO_0006367)
Link: http://amigo.geneontology.org/amigo/term/GO:0006367
Set type: biological process

Genes (183):
POLR2K TAF9 USP9X TBP NR1D2 MED16 RXRB THRA MED12 SERPINE1 SMAD3 UBC TAF12 NPPA NR6A1 POLR2C CCNH PGR RARA CCNT1 KAT2B MED23 NR3C2 NOTCH2 RBPJ
POLR2L NEDD4L NRBP1 MED14 RPS27A TAF4 TAF1 POLR2J WWTR1 TEAD3 PARP1 THRAP3 ESR1 MED4 HDAC1 GTF2A1 NR4A2 TAF4B RUNX2 TAF11 POLR2E MED8 MEN1 POLR2I RORA
NR2F1 RARB POLR2G MYC TRIM33 NR2C2 TGIF1 CREBBP SP1 NR2C1 VDR MED1 NCOR2 YAP1 NR5A2 SNW1 SKI GTF2A1L ESRRA GTF2A2 TRIM28 NR2C2AP NOTCH3 NCOR1 GTF2H4
ERCC3 TEAD1 NR3C1 NR4A1 PPM1A GTF2H3 MED10 NR2E3 UBA52 NR1H3 TAF1L TFDP2 GTF2H1 PPARGC1A UBE2D3 MED6 SMAD7 MED17 ESR2 GTF2F2 NR0B2 TAF7 MED20 RNF111 E2F3
SMURF2 CCNT2 E2F4 TAF13 THRB MAML3 SMAD4 TAF6 NR2E1 MED15 CDK7 NR4A3 TAF10 TEAD4 TAF5 MED25 TEAD2 NR0B1 GTF2F1 POLR2H NR2F6 POLR2D MED27 NR1H4 MAZ
UBB UBE2D1 PPARG RORC GTF2E2 NOTCH1 AR GTF2E1 TAF9B RBL1 MED7 ERCC2 GTF2I MAML1 E2F2 MED30 NR5A1 RXRG HNF4A NOTCH4 ESRRB POLR2F CDK8 PPARD SMAD2
TAF3 MED26 NR1I2 CCNC NR1H2 SKIL RARG CDK9 ZNF45 POLR2B PPARA NR1D1 TBX5 NCOA6 MED24 TFDP1 TCF4 CDKN2B MED31 ESRRG RXRA CCN2 NRBF2 MED13 NR1I3
GTF2B POLR2A E2F5 MAML2 HNF4G TAF2 JUNB MNAT1
